Organism: Homo sapiens
Source: Gene Ontology annotations
Aspect: biological process
Evidence codes: IEA electronic annotation; ISS sequence or structural similarity

Genes annotated directly (2):
- NEMP1 (nuclear envelope integral membrane protein 1): involved in, ISS; IEA
- PLEK2 (pleckstrin 2): involved in, IEA

GO term: erythrocyte enucleation
The process in which nucleated precursor cells lose their nucleus during erythrocyte maturation.
Identifier: GO:0043131
Parent terms: is a enucleation; part of enucleate erythrocyte maturation
